craniosynostosis 1
Rattus norvegicus, Rat Genome Database disease ontology annotations

A craniosynostosis that has material basis in heterozygous mutation in the TWIST1 gene on chromosome 7p21.

Identifier: DOID:0061010
Synonyms: craniosynostosis type 1; CRS1; TWIST1-related craniosynostosis
Parent terms: is a autosomal dominant disease; is a craniosynostosis
Evidence codes: ISO sequence orthology

Genes annotated directly (2):
- Twist1 (twist family bHLH transcription factor 1): ISO from OMIM; ISO from ClinVar PMID:10094188
- Erf (Ets2 repressor factor): ISO from ClinVar PMID:17576681
